Organism: Drosophila melanogaster
Source: Alliance of Genome Resources disease annotations
Evidence codes: IEA electronic annotation

Associated genes (19):
- Ace (Acetylcholine esterase): marker via orthology, IEA based on BCHE (Hsa)
- Act42A (Actin 42A): implicated via orthology, IEA based on ACTB (Hsa)
- Act57B (Actin 57B): implicated via orthology, IEA based on ACTB (Hsa)
- Act5C (Actin 5C): implicated via orthology, IEA based on ACTB (Hsa)
- Act79B (Actin 79B): implicated via orthology, IEA based on ACTB (Hsa)
- Act87E (Actin 87E): implicated via orthology, IEA based on ACTB (Hsa)
- Act88F (Actin 88F): implicated via orthology, IEA based on ACTB (Hsa)
- ATPsynbeta (ATP synthase, beta subunit): implicated via orthology, IEA based on ATP5F1B (Hsa)
- CG11593 (uncharacterized protein): implicated via orthology, IEA based on Atcay (Rno)
- CG12116 (uncharacterized protein): implicated via orthology, IEA based on SPR (Hsa)
- CG17597 (uncharacterized protein): implicated via orthology, IEA based on SCP2 (Hsa)
- CG3356 (uncharacterized protein): implicated via orthology, IEA based on UBE3C (Hsa)
- Galphas (G protein alpha subunit s): implicated via orthology, IEA based on Gnal (Rno)
- Lipt2 (Lipoyl(octanoyl) transferase 2): implicated via orthology, IEA based on LIP2 (Sce)
- PMCA (plasma membrane calcium ATPase): marker via orthology, IEA based on Atp2b4 (Rno)
- Pu (Punch): implicated via orthology, IEA based on FOL2 (Sce), GCH1 (Hsa)
- ScpX (Sterol carrier protein X-related thiolase): implicated via orthology, IEA based on SCP2 (Hsa)
- Sptr (Sepiapterin reductase): implicated via orthology, IEA based on SPR (Hsa)
- Torsin (torsin): implicated, CEA (Torsin<KO78>) PMID:23583177; CEA (P{KK107949}unspecified) PMID:23583177; CEA (P{UAS-Torsin.ΔE}unspecified) PMID:23583177; 1 more

Further genes annotated to more specific terms (36):
Atpalpha, ATPsynC, betaTub56D, cac, CG10055, CG14135, CG16935, CG34132, CG42302, CG6938, DAT, Dop1R1, Fitm, Glut1, inc, iPLA2-VIA, loqs, mt:ATPase6, Nca, ntc, Nup54, ple, Rbp, Scgalpha, SK,
sky, slo, Taf1, Tim13, Tim8, trx, Vmat, Vps11, Vps16A, Zip71B, ZnT63C

Disease: dystonia
A movement disease that is characterized by involuntary muscle contractions causing repetitive or twisting movements.
Identifier: DOID:543
Synonyms: adult-onset dystonia; adult onset dystonias; adult onset idiopathic focal dystonias; adult onset idiopathic torsion dystonias; autosomal dominant familial dystonia; Autosomal Recessive Familial Dystonia
Parent terms: is a movement disease; is a Dyskinesias
Child terms with annotated genes: deafness-dystonia-optic neuronopathy syndrome (4); generalized dystonia (5); focal dystonia (5); multifocal dystonia (2); autosomal recessive Segawa syndrome (1); Parkinson's disease 14 (1); dystonia 28, childhood-onset (1); dystonia 30 (1); dystonia 32 (1); dystonia 35, childhood-onset (1); dystonia 37, early-onset with striatal lesions (1); dystonia 22, juvenile-onset (1); dystonia 22, adult-onset (1); paroxysmal nonkinesigenic dyskinesia 3 (1); early-onset dystonia and/or spastic paraplegia (1); dopamine transporter deficiency syndrome (2); hypermanganesemia with dystonia (2); Siddiqi syndrome (1); childhood-onset dystonia with optic atrophy and basal ganglia abnormalities (1); myoclonic dystonia (3); DOPA-responsive dystonia (1); dystonia 9 (1); glucose transporter type 1 deficiency syndrome 2 (1); dystonia 12 (2); sepiapterin reductase deficiency (2); Rolandic epilepsy-paroxysmal exercise-induced dystonia-writer's cramp syndrome (1); Leber hereditary optic neuropathy and dystonia (1)
